Transcription factor: TSHZ1 (teashirt zinc finger homeobox 1)
Species: Homo sapiens
Database: ChEA3 tissue library, innate immunity
Content: genes co-expressed with the factor in samples of this tissue

Co-expressed genes (300):
ZNF609, SMARCA2, KMT2C, R3HDM2, WNK1, ARID1A, RFX7, NSD1, SETD2, HNRNPUL1, BICRAL, RBM33, TAF1, ZC3H11A, ZBTB44, UBE4B, HP1BP3, BRD10, GPATCH8, EP400, CDK19, ARID1B, SPEN, RPRD2, TASOR,
SP1, NCOR1, ZNF621, USP34, ANKRD17, NR2C2, PRRC2C, CBL, HIPK1, HECTD4, GATAD2B, TCF20, MBTD1, BIVM-ERCC5, TNRC18, MLLT10, PHF3, CHD6, RALGAPA2, MARF1, GSE1, SLC35E2B, TFCP2, SMARCC1, LARP1,
GNAQ, ZMYM3, IRF2BP2, GTF3C1, HERC1, ZNF217, DCAF8, EIF2AK1, HOOK3, UBXN2B, CTCF, XPO7, MINDY2, ESCO1, CDK13, QSER1, AGO4, EIF4B, FOXJ3, SRCAP, SIN3A, MAML3, EIF4G3, SLC35E1, SECISBP2L,
TRIM33, HERC2, MRTFB, KIAA1143, NCOA2, SRRM1, PDS5A, DDX17, PHC3, NIPBL, PABPC1, EIF2AK4, POGZ, CHD4, SNRNP200, PAK2, PTP4A2, ZHX3, ARFGEF1, POM121C, ZNF236, TTC17, PRDM10, CELF2, PRR12,
EEF2, WDR82, DDX42, TPR, TTBK2, EIF4G2, MTDH, USF3, PRRC2A, NKTR, UBXN7, TOPBP1, MT-ND5, HERC2P2, KAT6B, SATB2, TRRAP, ZMYM4, PCNT, SLC25A36, PBX2, CREBBP, DLG1, RBM26, ZNF445,
HERC2P9, EP300, RALBP1, SMC1A, SRRM2, BPNT2, ATXN2, ZNF318, JMJD1C, PCM1, ARHGEF7, EIF4EBP2, ZNF292, TCERG1, ANKS1A, USP48, ITPRID2, CSDE1, UBE2R2, PRKAR1A, RPRD1A, GPSM2, TMEM170B, ZNF740, IREB2,
TRIM44, RCOR1, MT-ND4, BLTP1, SP3, MAN1A2, SF3B1, CREB1, TAOK1, ATG2B, PEX1, IMPACT, PUM2, LRRC37BP1, HELZ, BCLAF1, DPY19L3, CHD9, NF1, CHAMP1, MYCBP2, HUWE1, SMC5, ANKRD13B, XPOT,
BCR, ZNF106, CCDC14, FAM193A, AKAP9, ROCK1, MDN1, PPP1R9B, ZKSCAN1, CIZ1, DNAJC21, ZNF148, AGTPBP1, WDR26, GTF2I, CCDC88C, KDM2A, PHF12, KDM3B, PRR14L, MTCL2, GCC2, GOLGB1, TET3, C2CD5,
ASS1, ZNF117, NEK4, FBXW2, CCNI, RERE, AGO1, TCF12, POM121, LRP8, SNRK, ERLIN2, NNT, UBN2, INTS3, R3HDM1, XPO1, ACACA, ADNP, UBR5, BOD1L1, MNT, FOXN3, PHF20L1, SETD5,
CLASP1, AKAP11, CDK6, RANBP2, ARID4A, SOS2, ADD3, TRAK1, NSD2, TOP2B, MIS18BP1, AGO3, TNRC6A, HIPK2, EHMT2, KMT2A, PDS5B, FRYL, RCOR3, ANKRD36, TMED8, EPRS1, KMT2E, DIDO1, ZNF623,
ALMS1, PHIP, ANKRD11, CHD8, RAB3GAP2, U2SURP, SUDS3, APPL1, CEP170, PHF21A, CTC-471F3.5, BAZ1B, KIF5B, IRS2, FOXK2, ZC3H14, DIP2A, ZFP91, TRERF1, HMGXB4, CIC, ROCK2, SCAF8, TBL1XR1, TAF4,
PRRC2B, PIKFYVE, CCDC88A, SREBF2, CNOT6, POU2F1, PNISR, ADD1, PPFIBP1, MED12, PPP1R12B, ZNF605, NPEPPS, MED14, SOCS7, SBF2, RAI1, CEP63, FAN1, NARS1, SIN3B, PCMTD2, MID1IP1, GIT1, SF3A1
